Granisetron hydrochloride
Homo sapiens, DSigDB

Evidence: text mining of abstracts

Genes named with it (8):
- ARSA (arylsulfatase A): PMID 24223343, 21663814, 22187767, 19945275, 20394255
- B3GAT1 (beta-1,3-glucuronyltransferase 1): PMID 20824481, 23863585, 24641692, 20724484, 22683863
- CD52 (CD52 molecule): PMID 22306960, 23006041, 23747573, 21427712, 23392236, 21997518
- HTR3A (5-hydroxytryptamine receptor 3A): PMID 23391754, 24983606, 23087085, 23640722, 23640722, 22290876
- HTR4 (5-hydroxytryptamine receptor 4): PMID 23500097, 23500097, 21505038, 23485814, 23485814, 23485814
- P2RY2 (purinergic receptor P2Y2): PMID 23984894, 21772101, 20091591, 24323437, 21964679, 21382011
- PPT1 (palmitoyl-protein thioesterase 1): PMID 24641692, 20724484, 21160274, 20844345, 22683863
- TNF (tumor necrosis factor): PMID 21447327, 20646986, 20154102, 24905858, 24374478
